Organism: Homo sapiens
Source: Harmonizome dataset COMPARTMENTS Text-mining Protein Localization Evidence Scores
Set type: cellular component
Association: protein-cellular component associations from automated text-mining of biomedical literature
Measurement: association by text-mining

Genes (15):
MTR, TF, USP9X, ALB, CA14, RAB5A, FLOT1, AP1M2, AP2M1, ACP3, NOTCH1, IGF2R, LAMP2, FTL, FTH1

Gene list: cytostome
Stable, specialized structure for the ingestion of food by the cell into phagosomes. (Gene Ontology, GO_0031910)
